Signature: Huntingtons disease
Species: Mus musculus
Database: PTMsigDB
Category: disease-associated sites curated by PhosphoSitePlus

Proteins with sites that go up (1):
- Myrf (myelin regulatory factor): S259 up; PMID 32270922

Proteins with sites that go down (3):
- Ppp1r1b (protein phosphatase 1, regulatory inhibitor subunit 1B): T34 down; PMID 10829080
- P42859: S13 down
- Itpr1 (inositol 1,4,5-trisphosphate receptor 1): S1588 down; S1755 down; PMID 31256144
